microRNA set: RUNX2 regulates genes involved in cell migration
Species: Homo sapiens
Database: miEAA, miRPathDB Reactome mature

microRNAs (13):
hsa-miR-100-5p, hsa-miR-125b-5p, hsa-miR-126-3p, hsa-miR-143-3p, hsa-miR-184, hsa-miR-205-5p, hsa-miR-29a-3p, hsa-miR-29b-3p, hsa-miR-29c-3p, hsa-miR-30a-3p, hsa-miR-365a-3p, hsa-miR-382-3p, hsa-miR-708-5p
